microRNA set: small ribosomal subunit (GO:0015935)
Species: Homo sapiens
Database: miEAA, GO Annotations indirect mature

microRNAs (286):
hsa-miR-4451, hsa-miR-92a-3p, hsa-miR-6727-3p, hsa-miR-548az-3p, hsa-miR-4477a, hsa-miR-125a-3p, hsa-miR-4766-3p, hsa-miR-4701-5p, hsa-miR-1307-3p, hsa-miR-5571-3p, hsa-miR-382-3p, hsa-miR-18a-5p, hsa-miR-98-3p, hsa-miR-93-5p, hsa-miR-4312, hsa-let-7a-3p, hsa-miR-421, hsa-miR-5702, hsa-miR-4797-3p, hsa-miR-6833-3p, hsa-miR-4436b-3p, hsa-miR-30c-5p, hsa-miR-320a-3p, hsa-miR-4464, hsa-miR-548c-3p,
hsa-miR-487a-3p, hsa-miR-10a-5p, hsa-miR-4756-3p, hsa-miR-2052, hsa-miR-542-3p, hsa-miR-218-5p, hsa-miR-3152-3p, hsa-miR-526b-3p, hsa-miR-510-3p, hsa-miR-6721-5p, hsa-miR-30c-2-3p, hsa-miR-4293, hsa-miR-450a-1-3p, hsa-miR-140-3p, hsa-miR-3187-3p, hsa-miR-548f-3p, hsa-miR-186-5p, hsa-miR-609, hsa-miR-29a-3p, hsa-miR-519c-3p, hsa-miR-596, hsa-miR-8081, hsa-miR-4795-3p, hsa-miR-484, hsa-miR-130a-3p,
hsa-miR-3616-3p, hsa-miR-4421, hsa-miR-1260b, hsa-miR-25-5p, hsa-miR-3916, hsa-miR-6873-3p, hsa-miR-4722-3p, hsa-miR-3973, hsa-miR-519e-5p, hsa-miR-548ar-3p, hsa-miR-519b-3p, hsa-miR-214-5p, hsa-miR-6845-3p, hsa-miR-139-5p, hsa-miR-935, hsa-miR-764, hsa-miR-16-2-3p, hsa-miR-3925-3p, hsa-miR-154-5p, hsa-miR-2681-5p, hsa-miR-640, hsa-miR-3167, hsa-miR-7843-5p, hsa-miR-4774-5p, hsa-miR-25-3p,
hsa-miR-488-3p, hsa-miR-6730-3p, hsa-miR-524-5p, hsa-miR-1296-5p, hsa-miR-1224-3p, hsa-miR-5699-3p, hsa-miR-4730, hsa-miR-212-5p, hsa-miR-3123, hsa-miR-4490, hsa-miR-5693, hsa-miR-452-5p, hsa-miR-6730-5p, hsa-miR-4698, hsa-miR-548aj-3p, hsa-miR-29b-3p, hsa-miR-3927-3p, hsa-miR-1226-3p, hsa-miR-92b-3p, hsa-miR-3919, hsa-miR-27b-3p, hsa-miR-301a-3p, hsa-miR-877-5p, hsa-miR-4736, hsa-miR-644a,
hsa-miR-515-5p, hsa-let-7f-2-3p, hsa-miR-4666a-3p, hsa-miR-4694-5p, hsa-miR-451b, hsa-miR-7156-3p, hsa-miR-8070, hsa-miR-296-3p, hsa-miR-4768-3p, hsa-miR-5011-5p, hsa-miR-5681a, hsa-miR-27a-5p, hsa-miR-548am-3p, hsa-miR-744-5p, hsa-miR-182-5p, hsa-miR-195-3p, hsa-miR-622, hsa-miR-4649-3p, hsa-miR-4768-5p, hsa-miR-7974, hsa-miR-324-3p, hsa-miR-3159, hsa-miR-6747-3p, hsa-miR-4632-5p, hsa-miR-4722-5p,
hsa-miR-3660, hsa-miR-6735-5p, hsa-miR-6804-5p, hsa-miR-3613-3p, hsa-miR-17-3p, hsa-miR-548aq-3p, hsa-miR-103a-3p, hsa-miR-1303, hsa-miR-4757-5p, hsa-miR-520d-5p, hsa-miR-300, hsa-miR-548g-3p, hsa-miR-548ae-3p, hsa-miR-6828-5p, hsa-miR-27a-3p, hsa-miR-766-3p, hsa-miR-15b-5p, hsa-miR-5047, hsa-miR-4779, hsa-miR-6765-3p, hsa-miR-324-5p, hsa-miR-548x-3p, hsa-miR-20b-5p, hsa-miR-196b-5p, hsa-miR-301b-3p,
hsa-miR-548j-3p, hsa-miR-216a-3p, hsa-miR-193b-3p, hsa-miR-937-5p, hsa-miR-3065-3p, hsa-miR-485-3p, hsa-miR-373-5p, hsa-miR-26a-5p, hsa-miR-335-3p, hsa-miR-653-5p, hsa-miR-3190-5p, hsa-miR-124-3p, hsa-miR-4679, hsa-miR-2116-5p, hsa-miR-629-3p, hsa-miR-6790-3p, hsa-miR-548av-3p, hsa-miR-106b-5p, hsa-miR-183-5p, hsa-miR-6879-5p, hsa-miR-4771, hsa-miR-24-3p, hsa-let-7b-3p, hsa-miR-130b-3p, hsa-miR-384,
hsa-miR-1301-3p, hsa-miR-6716-5p, hsa-let-7c-5p, hsa-miR-190a-3p, hsa-miR-7975, hsa-miR-520a-5p, hsa-miR-4789-5p, hsa-miR-6740-3p, hsa-miR-892c-3p, hsa-miR-17-5p, hsa-let-7a-5p, hsa-miR-23a-3p, hsa-miR-23b-3p, hsa-miR-10b-3p, hsa-miR-22-5p, hsa-miR-575, hsa-miR-548ah-3p, hsa-miR-4529-5p, hsa-miR-3666, hsa-miR-616-5p, hsa-miR-107, hsa-miR-145-3p, hsa-miR-548e-3p, hsa-miR-4295, hsa-miR-4494,
hsa-miR-876-5p, hsa-miR-3156-5p, hsa-miR-3125, hsa-miR-1185-2-3p, hsa-miR-4328, hsa-miR-6885-3p, hsa-let-7d-5p, hsa-miR-338-5p, hsa-miR-588, hsa-miR-193a-3p, hsa-miR-4677-5p, hsa-miR-7160-5p, hsa-miR-651-3p, hsa-miR-4264, hsa-let-7f-1-3p, hsa-miR-643, hsa-miR-652-3p, hsa-miR-409-5p, hsa-miR-30b-5p, hsa-miR-6882-5p, hsa-miR-627-5p, hsa-miR-4317, hsa-miR-132-3p, hsa-miR-6744-3p, hsa-miR-548a-3p,
hsa-let-7b-5p, hsa-miR-519a-3p, hsa-miR-6778-3p, hsa-miR-381-3p, hsa-miR-196a-3p, hsa-miR-99a-5p, hsa-miR-20a-5p, hsa-miR-483-3p, hsa-miR-4528, hsa-miR-6831-5p, hsa-miR-4668-3p, hsa-miR-4676-5p, hsa-miR-4286, hsa-miR-8055, hsa-miR-3677-5p, hsa-miR-182-3p, hsa-miR-544a, hsa-miR-371b-5p, hsa-miR-578, hsa-miR-500a-5p, hsa-miR-378a-5p, hsa-miR-6821-3p, hsa-miR-106a-3p, hsa-miR-125b-5p, hsa-miR-1185-1-3p,
hsa-miR-4526, hsa-miR-3934-5p, hsa-miR-1180-3p, hsa-miR-96-5p, hsa-miR-3064-3p, hsa-miR-3692-3p, hsa-miR-4676-3p, hsa-miR-409-3p, hsa-miR-454-3p, hsa-miR-4504, hsa-miR-16-5p, hsa-miR-6878-3p, hsa-miR-425-5p, hsa-miR-149-5p, hsa-miR-525-5p, hsa-miR-665, hsa-miR-6081, hsa-miR-128-3p, hsa-miR-221-3p, hsa-miR-4748, hsa-miR-6502-3p, hsa-miR-539-5p, hsa-miR-329-5p, hsa-miR-106a-5p, hsa-miR-1277-5p,
hsa-miR-519d-3p, hsa-miR-3681-3p, hsa-miR-4797-5p, hsa-miR-330-3p, hsa-miR-6859-5p, hsa-miR-22-3p, hsa-miR-6719-3p, hsa-miR-4677-3p, hsa-miR-3174, hsa-miR-33a-3p, hsa-miR-4468
